# positive regulation of intracellular signal transduction

Organism: Xenopus tropicalis
Source: Gene Ontology annotations
Aspect: biological process
Evidence codes: IEA electronic annotation

Any process that activates or increases the frequency, rate or extent of intracellular signal transduction.

Genes annotated directly: acts upstream of or within, IEA (20):
- tlr8 (toll like receptor 8)
- LOC100490663 (receptor-interacting serine/threonine-protein kinase 2)
- efna1 (ephrin A1)
- tlr7 (toll like receptor 7)
- lamtor3l (late endosomal/lysosomal adaptor, MAPK and MTOR activator 3 like)
- tab1 (TGF-beta activated kinase 1/MAP3K7 binding protein 1)
- crkl (v-crk avian sarcoma virus CT10 oncogene homolog-like)
- jak2 (Janus kinase 2 (a protein tyrosine kinase))
- mid1 (midline 1)
- pdgfrb (platelet-derived growth factor receptor, beta polypeptide)
- ripk2 (receptor interacting serine/threonine kinase 2)
- plcg2 (phospholipase C gamma 2)
- LOC100495962 (toll-like receptor 8)
- sema4d (semaphorin 4D)
- ripk1 (receptor interacting serine/threonine kinase 1)
- lamtor2 (late endosomal/lysosomal adaptor, MAPK and MTOR activator 2)
- grm5 (glutamate receptor, metabotropic 5)
- tlr9 (toll like receptor 9)
- abl1 (ABL proto-oncogene 1, non-receptor tyrosine kinase)
- casr (calcium-sensing receptor)

Further genes annotated to more specific terms (231):
myd88, garem1, schip1, sh3rf3, alkal2, pde8b, alkal1, c1qtnf4, htr4, fgf2, eda, stambpl1, hrh4.b2, mavs, lamtor1, tnf, wnt7a, nek7, vip, tnfsf11, card14, ndrg4, vav2, tifa, rheb,
adra1b, cartpt, taok2, fbxw7, fgf3, erbb4, LOC116406645, tek, wnt7c, tab3, whr1, gas6, tab2, ltb, f2rl1, ern2, prkcb, wac, rragc, tnfsf15, ddr2l, ptpn21, wnt11, fgf19, LOC100490228,
rell2, htr1a, pdgfd, card9, tnip2, traf7, sh3rf1, pdgfb, xiap, fgf5, lurap1, ptpn11b, ern1, tns3, rraga, net1, faslg, fgfr4, malt1, rwdd3, tlr3, pde8a, insr, trim13, fgf4,
gadd45b, LOC100494223, il11, tirap, pik3r5, tnfsf14, lta, tradd, map2k7, extl3, ryk, irak1bp1, gpr37l1, trim59, arhgef3.2, klhl22, nod1, dstyk, ikbkb, tnfsf10l, tnfrsf19, htr1b, ntrk2, frmd6, adra1a,
adrb1, sec13, arhgef3, LOC100498398, rragd, ddr2, rbck1, drd1, spring1, radx, drd5, trim32, ltbr, LOC100490372, prmt1, fgf1, card11, fgf20, igf2, sh3rf2, LOC101735259, LOC100491693, fgf8, styxl1, htr5a,
otud5, igf3, LOC116412276, fgf23, wdr59, LOC105947943, ror1, wnt7b, c7h10orf71, adra1d, fgf9, LOC116407984, LOC105947414, ndc80, flcn, bcar3, gpr137c, sash1, tpd52l1, gadd45g, tbk1, ptpn11, traf4, traf5, map3k7,
egfr, brcc3, igf1r, tnfsf10, drd1c, axl, lurap1l, egf, nck2, gpr37, fgfr2, eda2r, cd44, wdfy1, igf1, trim62, pdgfa, rhebl1, mios, fgf22, itsn1, fgf16, mtdh, ntrk1, LOC116406646,
fgf6, erbb3, MGC145330, traf2, taok3, LOC101733659, htr1d, lats2, abra, LOC100494953, gadd45a, pik3cg, traf3ip2, gpr137b, nck1, fgfr3, flt4, cd40lg, eef1e1, fgf10, edar, mc1r, fgfr1, ddr1, bid,
vav3, pagr1, erbb2, itsn2, lamtor4, wdr24, coro7, hrh4.g2, cartptl, avpi1, hrh3, adrb2, fgf23.2, ntrk3, rell1, adcyap1, LOC100492550, vav1, ikbke, taok1, arrb2, akap13, chuk, ptpn14, ddx3x,
seh1l, lamtor5, LOC116411706, ikbkg, rassf2, lrrc19

Identifier: GO:1902533
Synonyms: positive regulation of intracellular signaling chain; up regulation of intracellular signal transduction; up regulation of intracellular signaling chain; up-regulation of intracellular signal transduction; up-regulation of intracellular signaling chain; upregulation of intracellular signal transduction
Parent terms: is a positive regulation of signal transduction; is a regulation of intracellular signal transduction
Regulates: positively regulates intracellular signal transduction
Child terms with annotated genes: positive regulation of TOR signaling (25); positive regulation of intracellular steroid hormone receptor signaling pathway (1); positive regulation of toll-like receptor 3 signaling pathway (1); positive regulation of hippo signaling (6); positive regulation of canonical NF-kappaB signal transduction (53); positive regulation of MAPK cascade (109); positive regulation of calcium-mediated signaling (1); positive regulation of small GTPase mediated signal transduction (13); positive regulation of phosphatidylinositol 3-kinase/protein kinase B signal transduction (26); positive regulation of stress-activated protein kinase signaling cascade (3); positive regulation of inflammasome-mediated signaling pathway (4); positive regulation of cAMP/PKA signal transduction (3); positive regulation of non-canonical NF-kappaB signal transduction (3); positive regulation of signal transduction by p53 class mediator (1); positive regulation of cell cycle checkpoint (1); positive regulation of hypoxia-inducible factor-1alpha signaling pathway (1); positive regulation of SREBP signaling pathway (1); positive regulation of intrinsic apoptotic signaling pathway (5)
